Gene set: Severe acute respiratory syndrome (SARS)_Peripheral blood mononuclear cell_GSE1739
Species: Homo sapiens
Database: Harmonizome dataset GEO Signatures of Differentially Expressed Genes for Diseases
Study: GSE1739
Link: http://www.ncbi.nlm.nih.gov/geo/query/acc.cgi?acc=GSE1739
Set type: disease perturbation
Association: gene-disease associations by differential expression of gene following disease perturbation
Measurement: gene expression by microarray

Increased expression (300):
NUDT17, TMEM59, B3GALT4, COX6A1, SH3BP2, JARID2, CALM3, ATP5IF1, ATF4, FOXK2, PSMD4, GRK6, RAB32, TPP1, DOK1, ORAI3, ETFB, COPS3, TAF15, ENSA, GSTO1, IRAK1, UQCRH, ARHGEF16, ADRM1,
IDH1, PTTG1, NXF2, ASL, LRPAP1, MKNK2, UROD, SHC3, MAP4, MYL6, ITGAM, HDLBP, EBP, PSMB2, MIA, PTGES, C1S, MED16, PPIF, TALDO1, PSMB4, BCL2L2, PARK7, ART4, CA11,
KCNA6, PTPN6, SRI, TNK2, TARBP2, RAB5IF, DUSP13B, DUSP22, RGS19, HMGN2, COX5B, CHFR, CPNE7, BCKDK, ADRA2C, SUCLG1, GSK3B, TBL1X, ACTA2, ADCY10P1, RO60, TCIRG1, ACAA1, HSPG2, CHCHD2,
CCNI, RPL36AL, MYO9B, RPN1, ANXA1, PSMD2, DYNC1I1, CASP9, SPAG8, MAP3K11, SCGN, TXN, PDIA4, FGF14, NDUFS8, COX7A2L, STAG3, TAL1, GRIA2, TST, IL13RA1, CDK16, GTF3C1, GUSB, USP7,
CCNB2, MYL6B, AP1S1, IMPDH1, POP7, ARSA, CSF2RB, EMD, CXCL9, FOXO3, VPS4A, DNAJC1, GBF1, NRDC, RNF17, FANCI, EIF2B2, SSNA1, RTN4, LDLR, GP1BA, CENPF, EIF4EBP2, H2BC7, HTR1E,
CHMP1A, MAPK10, CHP2, MGMT, PREB, CALM2, MAGEB4, WSB2, TWF2, SLCO1B3, POLE, LPL, MEA1, KATNB1, ACTG1, NDUFB3, B9D1, SMARCD3, GADD45B, PRSS3, PDGFC, HPS1, CEBPE, ALX1, MPST,
HEXB, COX7B, FHOD1, EPAS1, MAFG, LTA4H, P2RX6, VCAN, DMBT1, DAZAP1, ANP32CP, H2BC21, DCTN2, TNFAIP3, KLK10, PLCB3, TFF3, CYP2C9, BACH1, PTPN18, GCK, COL10A1, TWF1, SPTLC2, H2BC12,
TRAIP, RAB13, TAGLN3, ENC1, HEBP2, FRAT1, H2BC3, MS4A3, WASF2, MYBPC1, USF2, RNASE2, ADAMTS12, TMEM192, CACNA1F, SCPEP1, FADS1, STAT6, IMMT, ID1, INPP5A, PGAM1, RAPGEFL1, FURIN, NSD1,
NDC80, CABP1, VAMP3, NPM3, IER3, PRRX1, ABCD1, FASN, SLC12A2, HOXB1, RPGRIP1, MGAT4B, TK1, AMBP, SULT1A2, SIRT5, FGFBP1, SH3GL1, UQCR11, C1R, SURF1, MXRA7, LTBP1, ABCA3, RPS28,
EGR1, NCAPG, CR1, CREB3, CRAT, H2BC12L, GAS7, UGT1A1, PTTG1IP, BIRC5, PTP4A2, LARP1, SLC22A13, BATF, POLR2I, SLC19A1, KCMF1, TGFB3, SCD, VCL, LMNA, UBE2C, SNN, AGPAT1, SPINK1,
PITPNM1, C3AR1, AFF3, RNASE3, EIF1, MRPL17, CAPZB, EDA2R, CENPE, COASY, POLR2G, TRAFD1, RAC1, CPT1B, KCNAB2, BCL7B, ALDH2, CDKN3, AP1B1, SEC13, FXYD6, RBMS3, SPHK1, ATP6V1A, CTSZ,
SLC26A10P, RGS6, PHGDH, CLTA, VRK1, ALDH1A2, GLA, GLRX, GPR42, UBL4A, H4C5, ZNF580, DGKD, ZNF593, CEACAM8, SLC36A1, HLX, SYNGR1, CNOT3, RRM2, C1QL1, MYCNOS, LAMP1, CCNT1, CSNK2A2

Decreased expression (300):
RNFT1, PRPS1, VPS72, MUTYH, PRKAB1, USP9X, RHOQ, TMOD3, CREBL2, NFX1, CMAS, ADPRM, TRAPPC3, RAB14, AP3B1, ANXA7, MLH1, PRDX3, CAPRIN1, SELENOF, APOL6, TUBD1, SLC7A6, CASP2, RALA,
GLUD2, ANAPC5, FLI1, YME1L1, CRLF3, USP8, ATG5, PRPF18, MLLT10, PPP1R2, NFRKB, CD164, VPS41, UST, GNA13, PFKM, ECD, MSH3, NDFIP1, EZH1, SMAD4, SKIC8, STAM2, LIN7C, MED14,
GCLC, SOAT1, EDAR, TMED10, CDC27, RASA3, CCDC6, RSL24D1, BMAL1, PIK3R5, PDE3B, GNL3, FOXO1, CLDND1, OSGEPL1, SLC30A6, CRYZL1, CALCOCO2, MSH6, RPP14, TFCP2, DLD, KLHL27, U2AF2, NDRG3,
ATP5F1C, ARFIP1, CREBZF, CROT, AP4E1, PMS2P3, BIRC3, PPP2R5D, CHD1, STAT2, LVRN, ZKSCAN5, MAT2B, KRIT1, PAX8, PPP2CA, SESN1, ZMYM4, ZBTB11, GDE1, PAWR, FMO5, UBE4B, JAK3, IGHMBP2,
ITGA6, SS18, POLB, EML4, SMAD3, EIF1AX, RNF14, CSNK1A1, FSTL1, HBS1L, ALKBH1, SYPL1, SMARCA2, ZNF207, FLT4, UBTF, KAT2A, PPP2R1B, ATF2, TMPO, UTP20, BTN2A2, MS4A1, NFYA, ZNF263,
ROBO3, ZRSR2, HDAC6, ATP2A2, POLE3, KIF2A, ORC4, USP16, COPS5, IL16, TOMM34, CDKN1B, MTRF1, ATG12, CRKL, MED17, TTN, NMT2, PPID, RABGGTB, ZNF7, GDF9, PSMD5, COG2, IMPA1,
TNNC1, KATNA1, PIGL, ZNF200, CRBN, NCBP1, BCAP29, PBX3, ETS1, SIRT1, SDHD, UCHL5, TGIF2, ST13, ZNF117, CASP8AP2, RNF6, IVD, HIVEP1, RSRC2, TNK1, TBCC, ZNF274, KIF22, BACH2,
N4BP3, UBE2D2, HIVEP2, CD40, LTB, CDC40, GOSR2, RAB2A, NELL2, FBXO3, KAT7, USPL1, POPDC2, ZNF224, PNO1, PEX11B, TSPAN31, SENP2, OXA1L, PRPF4, GLE1, BRD8, HHEX, ALDH3A2, NRF1,
IKZF1, RIPK1, TXK, KPNB1, HP1BP3, RAPGEF6, CASP8, LEMD3, RAB8B, CCHCR1, GTF2B, OSBP, ST8SIA2, DGKA, ZNF85, MED23, CUL4B, CBFA2T2, DIDO1, DGKG, TCEA2, PDE4B, TACC1, TAF5L, ATF7,
TRMT11, IKZF3, DCTN4, CCL8, NFS1, NFYB, ENOX2, PCYT1A, CPA2, GMCL1, TGFBR2, GOLGA4, EIF4G1, MARS1, CAMK4, CANX, APBB3, TGDS, USO1, CASP10, STK4, DNAJA1, FUBP1, NIT1, NUDT21,
SSBP1, PSIP1, DNAJA3, GSR, CETN3, FOXN2, FCRL2, PRKACB, SUMO1, ZFX, RASGRP2, ACSM3, ZNF225, TARDBP, LINC01565, PEX12, LRP8, POLR2B, RPA1, RBM15B, MED6, EIF4B, PIAS1, BAG3, GTF2E1,
NDUFS4, HSF2, RBM3, TAF4, HNRNPA0, PUM2, SRPRA, MOCS3, BMPR2, DNAJB6, TIA1, CDK3, NKRF, CTSO, INSL4, HBP1, ELP1, CSTF3, TUBGCP4, SLAMF1, NR3C2, CRYBB2, PPP2R5E, PRKD3, CDH7
